GO term: Swi5-Sfr1 complex
Species: Rattus norvegicus
Database: Gene Ontology annotations
Description: A conserved DNA recombinase mediator complex that contains two Swi5 monomers and one Sfr1 monomer in Schizosaccharomyces, or orthologs thereof (e.g. Sae3p and Mei5p in Saccharomyces).
Identifier: GO:0032798
Synonyms: Sae3-Mei5 complex
Parent terms: is a DNA recombinase mediator complex; is a nuclear protein-containing complex; part of nuclear chromosome; part of chromatin
Aspect: cellular component
Evidence codes: IBA biological aspect of ancestor; IEA electronic annotation; ISO sequence orthology; ISS sequence or structural similarity

Genes annotated directly (2):
- Sfr1 (SWI5-dependent homologous recombination repair protein 1): part of, IEA; ISS; IBA; ISO
- Swi5 (SWI5 homologous recombination repair protein): part of, ISS; IBA; IEA; ISO
